Relations of Homo sapiens OR2T12 in curated interaction databases, through Pathway Commons

OR2T12 interacts with CCDC57 (BioGRID) [PMID 25416956]; KRT31 (BioGRID) [PMID 25416956]; NOTCH2NLA (BioGRID) [PMID 25416956]; OR2T33 (BioGRID) [PMID 33961781]; TLE5 (BioGRID) [PMID 25416956]; TRIM23 (BioGRID) [PMID 25416956]; TRIM27 (BioGRID) [PMID 25416956]; USHBP1 (BioGRID) [PMID 25416956].